oxoadipate dehydrogenase complex
Mus musculus, Gene Ontology annotations

A multi-enzyme complex that catalyzes the oxidative decarboxylation of 2-oxoadipate to glutaryl-CoA, thereby acting in the final step of lysine and tryptophan catabolism in mitochondria. The complex comprises multiple copies of three enzymes referred to as E1, E2 and E3: 2-oxoadipate dehydrogenase (E1), dihydrolipoamide S-glutaryltransferase (E2) and dihydrolipoamide dehydrogenase (E3).

Identifier: GO:0160167
Synonyms: OADHC
Parent terms: is a alpha-ketoacid dehydrogenase complex; is a transferase complex
Aspect: cellular component
Evidence codes: IEA electronic annotation; ISO sequence orthology

Genes annotated directly (3):
- Dlst (dihydrolipoamide S-succinyltransferase): part of, IEA; ISO
- Dld (dihydrolipoamide dehydrogenase): part of, IEA; ISO
- Dhtkd1 (dehydrogenase E1 and transketolase domain containing 1): part of, IEA; ISO
